Structure: neutrophilic promyelocyte
Species: Danio rerio
Database: Alliance of Genome Resources curated wild-type expression
Description: A neutrophil precursor in the granulocytic series, being a cell intermediate in development between a myeloblast and myelocyte, and containing a few, as yet undifferentiated, cytoplasmic granules.
Identifier: ZFA:0009257
Synonyms: neutrophilic premyelocyte; neutrophilic progranulocyte; promyelocyte
Parent terms: is a anatomical entity; is a cell
Aspect: zebrafish anatomy

Genes expressed here (1):
- cebp1 (CCAAT/enhancer binding protein (C/EBP) 1): (Hatching:Long-pec, RNA in situ) PMID:34588613
